Transcription factor: ZNF135 (zinc finger protein 135)
Species: Homo sapiens
Database: ChEA3 tissue library, colon
Content: genes co-expressed with the factor in samples of this tissue

Co-expressed genes (300):
ZKSCAN7 ZSCAN18 SYNE1 NRXN3 DZIP1 KLHDC1 TOR1AIP1 CYP4B1 CD5L CALD1 ZNF875 AKAP6 CNNM1 PRKN CFAP61 RBMS3 HHIPL1 EBF3 CPQ LUZP2 SCN2A CTF1 HS3ST2 CDY4P PDE1A
TTC28 COX7A1 ARPP21 ACSS3 MBD5 ADGRB3 FMN2 NOVA1 TBCAP2 SDCCAG8 FAM13C RP3-412A9.12 PYHIN5P HFM1 CAMK2A N4BP2L1 VIT DYM AMPH ARMCX1 C7 SLC5A7 RP3-521E19.3 RP11-3K24.2 RP11-318G8.2
LARP7P4 HERPUD2 SORCS1 ZEB1 RP11-134L4.2 EML1 RP11-247I13.6 RP11-84O12.3 RBFOX3 RP11-696L21.2 NRIP2 TMEM255A APOOP3 MTND1P18 FOXP1 RP11-402G3.4 TRIM49D1 RP11-151H2.1 MUSK FHL1 ARMCX4 DCP1B RP11-697N18.2 RP11-588F10.1 EVC2
HDX SCGB1D5P TMEM256P2 THSD7B RP11-287J9.1 ANKRD62P1 CASQ1 RP11-111F5.6 LGI1 B4GALNT2P1 CRIPTOP4 AC018892.8 PRKD1 SPART KRT8P27 ANKRD44 ZNF732 EEF1B2P5 RP11-60C6.3 DIRC3 CSMD2 CCDC92 TRIM38 PSD WASHC3
DNAAF9 AC009237.4 NAV1 SOBP RP3-364H10.1 MEI4 FDPSP5 ZNF880 RP11-195C7.3 PRG3 RP11-598O12.1 RP4-635A23.3 TPMTP4 RP11-115M14.1 KLRF2 MARCHF10 IGKV2D-19 KATNAL1 PAICSP3 CCER1 RP11-87N24.1 SUMO2P7 FAM229B MTND4LP26 RP11-301A5.2
OR51A3P CACNA2D1 SLC2A4 LEUTX RPL31P33 C11orf40 CTSF RP5-964H19.2 MIX23P5 PPP1R14A AP1S2P1 PSMC1P12 SOST ZNF677 DCHS2 PDE6B ZNF846 SDC2 RP11-526K21.2 PHKBP2 EVC CYCSP5 RP11-1E11.2 AP000275.64 CCDC69
CSN1S2AP KCNT2 C1orf54 OR1N2 RPL23AP62 FAM197Y4 ELL2P2 RP11-468O2.1 AHCYP5 EBF2 MTND4P29 IGHVII-74-1 NXF5 RP11-56O18.1 PEBP1P3 BEND5 CYP4F9P FLACC1 PAX1 OR6N2 TRIM51HP ELMO1 PLCZ1 SLC7A13 RP11-25D10.2
RP11-163O19.10 RP11-18O11.1 HOOK3 CYP2C44 AFF3 COL28A1 RBMY2WP MMP16 RBMY2CP RBMY2DP RP11-1029F8.1 NDST3 RP11-417J1.3 SPATA4 RP11-82O2.2 MTATP6P30 RBMY2AP ISCUP1 RP11-415H23.4 KERA RP11-372E1.7 RP11-430A19.2 ARHGAP24 CFTRP1 CLEC19A
AC011155.1 RNPC3 VN1R74P SPINT3 GAB4 FLCN RP11-235G24.2 KY ZNF573 USP9YP29 ARHGEF25 HNRNPA3P16 ATP5PFP1 RP1-179N16.3 IFITM8P RP11-795A2.2 MTND4LP18 KCTD9P4 RP11-361F19.1 TRIM60P18 UBE2V1P11 DUXAP3 HMGB3P5 CTC-661I16.2 DAAM2
RAP1BP3 KRT18P50 TACC1 UGT2B25P IAH1 CC2D2A AWAT1 RP11-232D9.1 RP11-640N20.9 SMPD4P2 RP11-312A15.3 AP000445.2 CRYZL1 TRIM48 ELOCP23 RP11-402D21.3 AC007325.1 USP9YP5 RP13-643D4.1 TRMT112P4 PROP1 ANKFN1 AC004941.5 RP11-423E7.1 NRG2
SKP1P3 ARHGAP20 CTB-147N14.7 SPMIP2 RP11-14J7.1 CHRNB3 OR6C72P RP11-628J14.1 HAUS6P2 MTCO3P30 EEF1A1P37 RP11-168P6.2 FRMD4A AC092570.3 CDY5P CDY9P RP11-492C2.1 RP11-468N14.1 RP11-104D21.2 RAB23 OR5M4P ZNF736P10Y OR51C4P OR10G9 RP11-391J13.1
GSTA12P RP11-1042B17.2 FGF1 ZNF136 UBQLNL GABRG3 RP11-809H16.3 KRABD1 RPL17P3 KRTAP1-1 PRDX3P3 ATP5MC1P8 RBMY2BP OR4A1P CYCSP11 RP11-299H22.3 RP11-164A6.1 RP11-702C7.2 RPSAP65 RP11-1003J3.1 RP11-183K14.1 RP11-629B11.4 OR7E24 RP11-269M20.2 MITF
